NONHSAG025805
Homo sapiens, miEAA, NPInter mature

microRNAs (16):
- hsa-miR-185-3p
- hsa-miR-199b-5p
- hsa-miR-140-3p
- hsa-miR-145-3p
- hsa-miR-6088
- hsa-miR-4644
- hsa-miR-6835-3p
- hsa-miR-190b-5p
- hsa-miR-4770
- hsa-miR-129-2-3p
- hsa-miR-4306
- hsa-miR-143-3p
- hsa-miR-1197
- hsa-miR-5195-3p
- hsa-miR-129-5p
- hsa-miR-199a-5p
